GO term: cholesterol-5,6-oxide hydrolase activity
Species: Mus musculus
Database: Gene Ontology annotations
Description: Catalysis of the reactions: 5,6alpha-epoxy-5alpha-cholestan-3beta-ol + H2O = cholestane-3beta-5alpha,6beta-triol, and 5,6beta-epoxy-5beta-cholestan-3beta-ol + H2O = cholestane-3beta-5alpha,6beta-triol.
Identifier: GO:0033963
Parent terms: is a ether hydrolase activity
Aspect: molecular function
Evidence codes: IEA electronic annotation; ISO sequence orthology; ISS sequence or structural similarity

Genes annotated directly (2):
- Dhcr7 (7-dehydrocholesterol reductase): enables, ISS; ISO
- Ebp (EBP cholestenol delta-isomerase): enables, IEA; ISS; ISO
